Organism: Gallus gallus
Source: Gene Ontology annotations
Aspect: molecular function
Evidence codes: IBA biological aspect of ancestor; IEA electronic annotation

Genes annotated directly (2):
- PDE11A (phosphodiesterase 11A): enables, IBA
- PDE10A (phosphodiesterase 10A): enables, IBA; IEA

GO term: 3',5'-cGMP-stimulated cyclic-nucleotide phosphodiesterase activity
Catalysis of the reaction: nucleoside 3',5'-cyclic phosphate + H2O = nucleoside 5'-phosphate; catalytic activity is increased in the presence of cGMP.
Identifier: GO:0004118
Parent terms: is a 3',5'-cyclic-nucleotide phosphodiesterase activity
